Gamma-carboxylation transport and amino-terminal cleavage of proteins
Homo sapiens, miEAA, miRPathDB Reactome mature

microRNAs (2):
hsa-miR-302d-5p, hsa-miR-302b-5p
